regulation of myeloid dendritic cell activation
Mus musculus, Gene Ontology annotations

Any process that modulates the frequency or rate of myeloid dendritic cell activation.

Identifier: GO:0030885
Parent terms: is a regulation of leukocyte activation
Regulates: regulates myeloid dendritic cell activation
Child terms with annotated genes: negative regulation of myeloid dendritic cell activation (4); positive regulation of myeloid dendritic cell activation (2)
Aspect: biological process
Evidence codes: IMP mutant phenotype

Genes annotated directly (1):
- Flt3l (FMS-like tyrosine kinase 3 ligand): acts upstream of or within, IMP PMID:23913046

Further genes annotated to more specific terms (6):
- Tspan32 (tetraspanin 32)
- Klrk1 (killer cell lectin-like receptor subfamily K, member 1)
- Clec4d (C-type lectin domain family 4, member d)
- Cd37 (CD37 antigen)
- Il10 (interleukin 10)
- Havcr2 (hepatitis A virus cellular receptor 2)
